microRNA set: Microglia Pathogen Phagocytosis Pathway
Species: Mus musculus
Database: miEAA, miRPathDB WikiPathways mature

microRNAs (5):
mmu-miR-1193-3p, mmu-miR-127-3p, mmu-miR-151-5p, mmu-miR-432, mmu-miR-5100
